GO term: positive regulation of wound healing, spreading of epidermal cells
Species: Macaca mulatta
Database: Gene Ontology annotations
Description: Any process that activates or increases the frequency, rate or extent of wound healing, spreading of epidermal cells.
Identifier: GO:1903691
Synonyms: up regulation of wound healing, spreading of epidermal cells; up-regulation of wound healing, spreading of epidermal cells; upregulation of wound healing, spreading of epidermal cells
Parent terms: is a positive regulation of cell migration; is a positive regulation of wound healing; is a regulation of wound healing, spreading of epidermal cells
Regulates: positively regulates wound healing, spreading of epidermal cells
Aspect: biological process
Evidence codes: IEA electronic annotation

Genes annotated directly: involved in, IEA (4):
FERMT1, FERMT2, MTOR, RREB1
